Gene set: srp68
Organism: Homo sapiens
Source: Harmonizome dataset GeneRIF Biological Term Annotations
Set type: biological term
Association: gene-biological term associations from literature-supported statements describing functions of genes
Measurement: association by literature curation
signal recognition particle 68kDa. This gene encodes a subunit of the signal recognition particle (SRP). The SRP is a ribonucleoprotein complex that transports secreted and membrane proteins to the endoplasmic reticulum for processing. The complex includes a 7S RNA and six protein subunits. The encoded protein is the 68kDa component of the SRP, and forms a heterodimer with the 72kDa subunit that is required for SRP function. Alternatively spliced transcript variants encoding multiple isoforms have been observed for this gene, and three pseudogenes of this gene are located within the Smith-Magenis syndrome region on chromosome 17. [provided by RefSeq, May 2012] (NCBI Entrez Gene Database, 6730)

Genes (2):
SRP72, SRP68
